# inter-male aggressive behavior (GO:0002121)

Organism: Mus musculus
Source: miEAA, GO Annotations indirect mature

microRNAs (20):
mmu-miR-592-5p mmu-miR-466l-5p mmu-miR-297a-5p mmu-miR-511-3p mmu-miR-466i-3p mmu-miR-804 mmu-miR-466e-5p mmu-miR-466d-5p mmu-miR-669n mmu-miR-466n-5p mmu-miR-466i-5p mmu-miR-297b-5p mmu-miR-329-3p mmu-miR-466p-5p mmu-miR-1198-5p mmu-miR-362-3p mmu-miR-1187 mmu-miR-466a-5p mmu-miR-466k mmu-miR-297c-5p
